Organism: Homo sapiens
Source: Gene Ontology annotations
Aspect: cellular component
Evidence codes: IEA electronic annotation; IPI physical interaction; ISS sequence or structural similarity

Genes annotated directly (2):
- PKD1: part of, IPI PMID:11901144; ISS; IEA
- PKD2: part of, IPI PMID:11901144; ISS; IEA

GO term: polycystin complex
A stable heterodimeric complex composed of polycystin-1 and polycystin-2.
Identifier: GO:0002133
Parent terms: is a protein-containing complex
